# Autoinflammatory disorder

Organism: Homo sapiens
Source: Enrichr library DisGeNET
Set type: genes associated with a disease
Resource: https://www.disgenet.org

Genes (28):
- PSTPIP1 (proline-serine-threonine phosphatase interacting protein 1)
- IL6 (interleukin 6)
- MEFV (MEFV innate immunity regulator, pyrin)
- STAT1 (signal transducer and activator of transcription 1)
- IL1A (interleukin 1 alpha)
- ROS1 (ROS proto-oncogene 1, receptor tyrosine kinase)
- TNFRSF11A (TNF receptor superfamily member 11a)
- ACE (angiotensin I converting enzyme)
- TNFRSF1A (TNF receptor superfamily member 1A)
- IL1RN (interleukin 1 receptor antagonist)
- CGAS (cyclic GMP-AMP synthase)
- NLRP3 (NLR family pyrin domain containing 3)
- LACC1 (laccase domain multifunctional purine nucleosidase 1)
- IL18 (interleukin 18)
- TNF (tumor necrosis factor)
- PTPN12 (protein tyrosine phosphatase non-receptor type 12)
- SAA1 (serum amyloid A1)
- PSMB8 (proteasome 20S subunit beta 8)
- NLRP12 (NLR family pyrin domain containing 12)
- AQP4 (aquaporin 4)
- IL1B (interleukin 1 beta)
- ERAP1 (endoplasmic reticulum aminopeptidase 1)
- CASP1 (caspase 1)
- SLC29A3 (solute carrier family 29 member 3)
- HLA-B (major histocompatibility complex, class I, B)
- NLRP1 (NLR family pyrin domain containing 1)
- MVK (mevalonate kinase)
- NOD2 (nucleotide binding oligomerization domain containing 2)
